GO term: beta-mannosidase activity
Species: Macaca mulatta
Database: Gene Ontology annotations
Description: Catalysis of the hydrolysis of terminal, non-reducing beta-D-mannose residues in beta-D-mannosides.
Identifier: GO:0004567
Parent terms: is a mannosidase activity
Aspect: molecular function
Evidence codes: IBA biological aspect of ancestor; IEA electronic annotation

Genes annotated directly (1):
- MANBA (mannosidase beta): enables, IEA; IBA
